childhood-onset neurodegeneration with brain atrophy
Xenopus laevis, Alliance of Genome Resources disease annotations

A neurodegenerative disease characterized by loss of motor and cognitive skills between ages 2 and 7 years with progressive cerebral and cerebellar atrophy, resulting in the inability to walk, absence of language, and profound intellectual disability, that has material basis in heterozygous mutation in the UBTF gene on chromosome 17q21.31.

Identifier: DOID:0070474
Synonyms: childhood-onset motor and cognitive regression syndrome with extrapyramidal movement disorder; CONDBA; INFANTILE OR CHILDHOOD ONSET NEURODEGENERATIVE DISEASE, GLOBAL DEVELOPMENTAL DELAY, AND INTELLECTUAL DISABILITY; UBTF E210K NEUROREGRESSION SYNDROME; UBTF-RELATED CONDITION; UBTF-RELATED DISORDER
Parent terms: is a autosomal dominant disease; is a neurodegenerative disease; is a Atrophy
Evidence codes: IEA electronic annotation

Associated genes (2):
- ubtf.L (upstream binding transcription factor L homeolog): implicated via orthology, IEA based on UBTF (Hsa)
- ubtf.S (upstream binding transcription factor S homeolog): implicated via orthology, IEA based on UBTF (Hsa)
